# Thyroid hormone synthesis

Organism: Rattus norvegicus
Source: miEAA, KEGG mature

microRNAs (4):
rno-miR-17-5p rno-miR-378a-3p rno-miR-378a-5p rno-miR-181a-5p
